SLC19A3
Homo sapiens, miEAA, NPInter mature

microRNAs (6):
hsa-miR-1179 hsa-miR-1287-5p hsa-miR-200b-3p hsa-miR-4310 hsa-miR-512-3p hsa-miR-552-3p
